Organism: Homo sapiens
Source: Enrichr library PFOCR Pathways 2023
Set type: genes read from a pathway figure of a published paper
Resource: https://pfocr.wikipathways.org/

Genes (11):
- STAT3 (signal transducer and activator of transcription 3)
- JAK1 (Janus kinase 1)
- EGFR (epidermal growth factor receptor)
- PIAS1 (protein inhibitor of activated STAT 1)
- STAT1 (signal transducer and activator of transcription 1)
- PIAS3 (protein inhibitor of activated STAT 3)
- EGF (epidermal growth factor)
- TYK2 (tyrosine kinase 2)
- SRC (SRC proto-oncogene, non-receptor tyrosine kinase)
- SARS1 (seryl-tRNA synthetase 1)
- SOCS3 (suppressor of cytokine signaling 3)

Gene list: PMC7545020 F3
Study: PMC7545020
